Gene set: CAL29 URINARY TRACT
Species: Homo sapiens
Database: Enrichr library Cancer Cell Line Encyclopedia
Set type: genes highly expressed in a cancer cell line relative to other lines
Resource: https://portals.broadinstitute.org/ccle/home

Genes (69):
- APOBEC3A (apolipoprotein B mRNA editing enzyme catalytic subunit 3A)
- BLCAP (BLCAP apoptosis inducing factor)
- BMP2 (bone morphogenetic protein 2)
- BPGM (bisphosphoglycerate mutase)
- CABP4 (calcium binding protein 4)
- CALML3 (calmodulin like 3)
- CASQ1 (calsequestrin 1)
- CCNYL1 (cyclin Y like 1)
- CDH23 (cadherin related 23)
- CDK2AP2 (cyclin dependent kinase 2 associated protein 2)
- CLDN8 (claudin 8)
- CROT (carnitine O-octanoyltransferase)
- DRC11 (dynein regulatory complex subunit 11)
- DUOX1 (dual oxidase 1)
- DUOXA1 (dual oxidase maturation factor 1)
- ENTPD3 (ectonucleoside triphosphate diphosphohydrolase 3)
- EPHX3 (epoxide hydrolase 3)
- FOXI1 (forkhead box I1)
- GABRP (gamma-aminobutyric acid type A receptor subunit pi)
- GKN1 (gastrokine 1)
- GKN2 (gastrokine 2)
- GRHL3 (grainyhead like transcription factor 3)
- HOXA11-AS (HOXA11 antisense RNA)
- IFFO2 (intermediate filament family orphan 2)
- ITGB6 (integrin subunit beta 6)
- IVL (involucrin)
- KCNMB1 (potassium calcium-activated channel subfamily M regulatory beta subunit 1)
- KDM2A (lysine demethylase 2A)
- KDM6A (lysine demethylase 6A)
- KL (klotho)
- KRT13 (keratin 13)
- KRT4 (keratin 4)
- KRT5 (keratin 5)
- LOC100506431 (B2 RNA)
- LOC283403
- LOC643529
- LUZP2 (leucine zipper protein 2)
- LYLDT1 (lysosomal-lipid droplet tether 1)
- LYPD3 (LY6/PLAUR domain containing 3)
- MPPED2 (metallophosphoesterase domain containing 2)
- NGB (neuroglobin)
- OLR1 (oxidized low density lipoprotein receptor 1)
- PADI3 (peptidyl arginine deiminase 3)
- PITPNM1 (phosphatidylinositol transfer protein membrane associated 1)
- PLCXD2 (phosphatidylinositol specific phospholipase C X domain containing 2)
- PPP1CA (protein phosphatase 1 catalytic subunit alpha)
- PSG5 (pregnancy specific beta-1-glycoprotein 5)
- SALL4 (spalt like transcription factor 4)
- SERPINB13 (serpin family B member 13)
- SKIL (SKI like proto-oncogene)
- SLC6A2 (solute carrier family 6 member 2)
- SPACDR (sperm acrosome developmental regulator)
- SPRR1B (small proline rich protein 1B)
- SPRR3 (small proline rich protein 3)
- STRA6 (signaling receptor and transporter of retinol STRA6)
- SULT1E1 (sulfotransferase family 1E member 1)
- SYT12 (synaptotagmin 12)
- TMEM40 (transmembrane protein 40)
- TMEM52B (transmembrane protein 52B)
- TMPRSS11E (transmembrane serine protease 11E)
- TRAFD1 (TRAF-type zinc finger domain containing 1)
- TSC22D2 (TSC22 domain family member 2)
- TSPAN2 (tetraspanin 2)
- UPK1A (uroplakin 1A)
- UPK1B (uroplakin 1B)
- UPK3B (uroplakin 3B)
- USP31 (ubiquitin specific peptidase 31)
- WNT4 (Wnt family member 4)
- ZNF334 (zinc finger protein 334)
